aripiprazole
Homo sapiens, Harmonizome dataset Guide to Pharmacology Chemical Ligands of Receptors

A quinolone that has formula C23H27Cl2N3O2. (Chemical Entities of Biological Interest Ontology, CHEBI_31236)

Link: http://www.guidetopharmacology.org/GRAC/LigandDisplayForward?ligandId=34
Set type: ligand (chemical)
Association: receptor-ligand (chemical) associations by expert curation
Measurement: association by literature curation

Genes (10):
- HTR6 (5-hydroxytryptamine receptor 6)
- HTR2C (5-hydroxytryptamine receptor 2C)
- HTR1B (5-hydroxytryptamine receptor 1B)
- DRD4 (dopamine receptor D4)
- HTR1D (5-hydroxytryptamine receptor 1D)
- HTR7 (5-hydroxytryptamine receptor 7)
- HRH1 (histamine receptor H1)
- DRD2 (dopamine receptor D2)
- HTR2A (5-hydroxytryptamine receptor 2A)
- HTR1A (5-hydroxytryptamine receptor 1A)
